Organism: Homo sapiens
Source: DisGeNET, all sources
Class: Finding

Score 0.1 to 0.3 (7):
APOB, LDLR, LDLRAP1, NDE1, ABCG5, ABCG8, PCSK9

Disease: Abnormal internal carotid artery morphology
UMLS: C1860488
